Organism: Schizosaccharomyces pombe
Source: Gene Ontology annotations
Aspect: molecular function
Evidence codes: IEA electronic annotation

Genes annotated directly: enables, IEA (4):
SPOM_SPBC800.11, ung1, urh1, urh2

Further genes annotated to more specific terms (7):
myh1, qng1, nth1, mag1, thp1, SPOM_SPAC1805.16C, SPOM_SPCC191.05C

GO term: hydrolase activity, hydrolyzing N-glycosyl compounds
Catalysis of the hydrolysis of any N-glycosyl bond.
Identifier: GO:0016799
Parent terms: is a hydrolase activity, acting on glycosyl bonds
Child terms with annotated genes: purine nucleosidase activity (4); DNA N-glycosylase activity (5); ribosylpyrimidine nucleosidase activity (3); nicotinamide riboside hydrolase activity (3); nicotinic acid riboside hydrolase activity (2); 5-hydroxymethyl-dUMP N-hydrolase activity (1)
